# (R)-PIA

Organism: Homo sapiens
Source: Probes & Drugs

Targets (7):
- RXFP1 (relaxin family peptide receptor 1): biochemical pActivity 4.95
- ADORA1 (adenosine A1 receptor): agonist; biochemical pActivity 7.55; cellular pActivity 6.2
- ADORA2A (adenosine A2a receptor): biochemical pActivity 5.9
- ADORA2B (adenosine A2b receptor): biochemical pActivity 5.9
- NPC1 (NPC intracellular cholesterol transporter 1): biochemical pActivity 4.79
- RAB9A (RAB9A, member RAS oncogene family): biochemical pActivity 4.79
- ADORA3 (adenosine A3 receptor): biochemical pActivity 8.43
